Organism: Mus musculus
Source: Gene Ontology annotations
Aspect: molecular function
Evidence codes: IEA electronic annotation; ISO sequence orthology; ISS sequence or structural similarity; TAS traceable author statement

Genes annotated directly (1):
- Ago2 (argonaute RISC catalytic subunit 2): enables, TAS; IEA; ISS; ISO

GO term: endoribonuclease activity, cleaving siRNA-paired mRNA
Catalysis of the endonucleolytic cleavage of the mRNA in a double-stranded RNA molecule formed by the base pairing of an mRNA with an siRNA, yielding 5'-phosphomonoesters.
Identifier: GO:0070551
Parent terms: is a RNA endonuclease activity producing 5'-phosphomonoesters, hydrolytic mechanism
